Set: Heptabarbital
Species: Homo sapiens
Database: Harmonizome dataset DrugBank Drug Targets
Description: A barbiturate that has formula C13H18N2O3. (Chemical Entities of Biological Interest Ontology, CHEBI_81297)
Link: http://www.drugbank.ca/drugs/DB01354
Set type: drug
Association: protein-drug associations by manual literature curation
Measurement: association by literature curation

Genes (10):
- CHRNA4 (cholinergic receptor nicotinic alpha 4 subunit)
- GABRA5 (gamma-aminobutyric acid type A receptor subunit alpha5)
- CHRNA7 (cholinergic receptor nicotinic alpha 7 subunit)
- GABRA6 (gamma-aminobutyric acid type A receptor subunit alpha6)
- GABRA3 (gamma-aminobutyric acid type A receptor subunit alpha3)
- GRIK2 (glutamate ionotropic receptor kainate type subunit 2)
- GABRA1 (gamma-aminobutyric acid type A receptor subunit alpha1)
- GRIA2 (glutamate ionotropic receptor AMPA type subunit 2)
- GABRA4 (gamma-aminobutyric acid type A receptor subunit alpha4)
- GABRA2 (gamma-aminobutyric acid type A receptor subunit alpha2)
